Humeroradial synostosis
Homo sapiens, Human Phenotype Ontology gene annotations

An abnormal osseous union (fusion) between the radius and the humerus.

Identifier: HP:0003041
Synonyms: Fusion of upper and lower arm bones; Humeral radial synostosis; Humeral-radial synostosis; Radiohumeral synostosis of elbow; Synostosis of radius and humerus
Parent terms: is a Abnormal morphology of the radius; is a Synostosis involving the elbow; is a Abnormal humerus morphology; is a Abnormality of the humeroradial joint

Genes with this phenotype in their diseases (11):
- CYP26B1 (cytochrome P450 family 26 subfamily B member 1): lethal occipital encephalocele-skeletal dysplasia syndrome (OMIM:614416)
- DONSON (DNA replication fork stabilization factor DONSON): microcephaly-micromelia syndrome (OMIM:251230)
- FGF9 (fibroblast growth factor 9): multiple synostoses syndrome 3 (OMIM:612961)
- FGFR1 (fibroblast growth factor receptor 1): Pfeiffer syndrome (OMIM:101600)
- FGFR2 (fibroblast growth factor receptor 2): Pfeiffer syndrome (OMIM:101600); Antley-Bixler syndrome without genital anomalies or disordered steroidogenesis (OMIM:207410); Apert syndrome (OMIM:101200)
- GDF5 (growth differentiation factor 5): multiple synostoses syndrome 2 (OMIM:610017)
- NOG (noggin): tarsal-carpal coalition syndrome (OMIM:186570, occasional)
- POR (cytochrome p450 oxidoreductase): Antley-Bixler syndrome with genital anomalies and disordered steroidogenesis (OMIM:201750, 1/3); Antley-Bixler syndrome without genital anomalies or disordered steroidogenesis (OMIM:207410); Congenital adrenal hyperplasia due to cytochrome P450 oxidoreductase deficiency (ORPHA:95699, occasional)
- PTDSS1 (phosphatidylserine synthase 1): Lenz-Majewski hyperostotic dwarfism (OMIM:151050, 1/5)
- TBX15 (T-box transcription factor 15): pelviscapular dysplasia (OMIM:260660, 2/2); Pelviscapular dysplasia (ORPHA:93333, obligate)
- WNT7A (Wnt family member 7A): Phocomelia, Schinzel type (ORPHA:2879, occasional); phocomelia, Schinzel type (OMIM:276820, frequent)
